# PMC2955614__F5

Organism: Homo sapiens
Source: Harmonizome dataset PFOCR Pathway Figure Associations 2024
Set type: pathway
Association: protein-pathway associations extracted from figures in published literature
Measurement: association by literature curation

Novel molecular regulation of Wnt/Beta-catenin pathway (Pathway Figure Optical Character Recognition, )

Genes (18):
AKT1, APC, CDH1, CTNNB1, E2F1, EGFR, FOXC1, GBX2, GSK3B, HDAC1, HDAC3, KLF4, SIAH1, STAT3, TNIK, VENTX, ZEB1, ZEB2

Study: PMC2955614
Link: https://pfocr.wikipathways.org/figures/PMC2955614__F5.html
